GO term: regulation of translation at postsynapse, modulating synaptic transmission
Species: Mus musculus
Database: Gene Ontology annotations
Description: Any process that modulates synaptic transmission by regulating translation occurring at the postsynapse.
Identifier: GO:0099578
Parent terms: is a postsynaptic modulation of chemical synaptic transmission; is a regulation of translation at synapse, modulating synaptic transmission; is a regulation of translation at postsynapse
Aspect: biological process
Evidence codes: EXP inferred from experiment; IDA direct assay; IEP expression pattern; IMP mutant phenotype; ISO sequence orthology

Genes annotated directly (6):
- Cyfip1 (cytoplasmic FMR1 interacting protein 1): involved in, EXP (occurs in neocortex) PMID:24050404; IDA (occurs in neocortex) PMID:24050404; IEP (occurs in neocortex) PMID:24050404; IMP (occurs in neocortex) PMID:24050404
- Eif4a3 (eukaryotic translation initiation factor 4A3): involved in, ISO
- Eif4a3l1 (eukaryotic translation initiation factor 4A3 like 1): involved in, ISO
- Eif4a3l2 (eukaryotic translation initiation factor 4A3 like 2): involved in, ISO
- Eif4e (eukaryotic translation initiation factor 4E): involved in, IDA (occurs in glutamatergic synapse; occurs in cerebral cortex) PMID:23263185; IDA (occurs in glutamatergic synapse; occurs in hippocampal formation) PMID:23263185; IDA (occurs in glutamatergic synapse; occurs in striatum) PMID:23263185; IEP (occurs in glutamatergic synapse; occurs in cerebral cortex) PMID:23263185; 5 more
- Fmr1 (fragile X messenger ribonucleoprotein 1): involved in, IDA (occurs in Schaffer collateral - CA1 synapse) PMID:12032354; IMP (occurs in Schaffer collateral - CA1 synapse) PMID:12032354
